# BT-474

Organism: Homo sapiens
Source: Harmonizome dataset Klijn et al., Nat. Biotechnol., 2015 Cell Line Gene Expression Profiles
Set type: cell line
Association: gene-cell line associations by differential expression of gene across cell lines
Measurement: gene expression by RNA-seq

High expression (1040):
NCOA6, TRPC4AP, SMG8, COX11, RCHY1, TOM1L1, RAE1, PIGU, STXBP4, GSS, ZNF669, CCNI, CRAT, CYFIP1, CCNG2, USO1, GLE1, TBC1D3, LASP1, MARK2, ACSF2, DYNLRB1, ZNF124, RBM18, VAPB,
GCGR, FAM47E, G3BP2, LRRC59, YWHAB, PPP1R9B, RAB22A, UBE2Z, MRPL49, ITCH, NAAA, RABGAP1, RFX1, MRPL45, UQCC1, SRCIN1, FANCG, FBXL20, CISD3, PCGF2, NCOA3, LASP1NB, VPS37C, DHX40, MED24,
YPEL2, VCP, PIGO, ZBTB6, MED1, MLLT6, TRUB2, CD164, SKA2, PAAF1, SYNRG, PIP4K2B, ZER1, XYLT2, SNF8, OTUB1, CLTC, ACACA, KAT7, STOML2, PTGES2, THAP6, SDAD1, CSTF1, RAB14,
PHB1, EME1, TUBGCP5, SCYL3, SOCS7, DOLK, TUBD1, TRIM37, CIZ1, RWDD2A, EPN3, RPL19, COQ5, CWC25, LOC440434, ZNF564, STAU1, PSMD5, SPOP, GOLGA1, DNAJC27-AS1, DOLPP1, TADA2A, ZNF652, GGCT,
PSMB3, CTPS2, FBXW2, THRA, RPL23, MRPL27, STX16, STX16-NPEPL1, ENDOG, CA5B, INE2, TINF2, LRSAM1, RAD51C, ZNHIT3, COX8A, PRR11, AURKA, SPATA20, UCP2, LOC100287808, ZNF433, TMEM150C, RPL23P8, RAB3D,
ALDH3B2, THTPA, PFDN4, PTPA, DYNLL2, ACSS2, PSMD3, ETFA, ALDH9A1, ARFGEF2, CHMP4A, DDB1, ATG2A, PREX1, SPOUT1, EGLN2, UNC13B, STIP1, SERINC3, ORMDL3, TRIM34, LOC100131347, MEN1, HEATR6, GGNBP2,
RPS6KB1, APPBP2, RPL19P12, ERGIC1, RAB4B-EGLN2, STAC2, MUC6, RTF2, CDK12, TOX4, ATP5MC1, ZNF786, GPR107, GDPD1, SACK1E, ACSL1, SLC35D4, PCTP, PDCD6, PATZ1, EXD2, DUSP14, DGLUCY, ZBTB43, DCTN3,
PIP4P1, RSAD1, STARD3, MIMS2, METTL18, ZNF799, SCYL1, POMT1, DARS2, SLC16A14, TP53INP2, ZNF627, PDCL, PDHA1, OXA1L, VMP1, ZNF443, STARD10, ANKRD40, NRDE2, DPF2, ARFIP2, OSBP, AHCTF1, SIDT1,
EIF6, DHRS4-AS1, GREP1, RBBP7, GPR179, CALCOCO2, USP32, NAA40, NIPSNAP2, NDUFA8, CREB3L4, MOCS3, SEC16A, DCXR, COA4, ZNF833P, LOC100505620, PTRH2, TBC1D30, SLC27A4, ZNF823, PDK3, INPP5J, CALM1, GOLGA2,
ETNK2, EDEM2, MAGED2, LOC100287290, PGAP3, TMEM79, ZNF670-ZNF695, CERS4, TM7SF2, SBDSP1, KIF16B, SIAH2, TTF1, ATP8B1, HILPDA, UCK1, SET, URM1, ALDH4A1, PDK2, PHEX, RAB6A, ABHD11, SLC25A4, TMEM86A,
TRIM3, GRB7, ZNF41, DCAF4, CSE1L, SDHAF2, SNORA21, EPOP, GREB1, ZNF695, AFG3L2, TSKU, RGL2, ERBB2, CRCP, ZNF425, EMSY, RNFT1, RAB1B, MIR4728, FAM47E-STBD1, BDH1, C9orf163, ZNF79, LOC653712,
MYO19, RALGPS1, TCAP, LOC100505549, TOB1, DDX52, BAD, PPM1D, NDUFS8, TMEM116, MARVELD3, TCEANC, ECI2, ZNF844, HACL2, MSL3, AP1G2, CHD8, MAP3K15, MIR4695, EEIG1, ZNHIT2, SEPTIN11, UBAP2L, ABCC11,
MIR4737, RPP25L, FAM168A, C9orf152, TMEM132A, GFM1, DHTKD1, PPP1R3F, HOXB7, AGA, PBX1, C1QTNF6, ZMYND8, MBOAT1, ZNF649, DOP1B, WIZ, PEBP1, MIEN1, C1orf53, TGFB3, PATL1, TEX14, DYNC2I2, TRMT112,
NPEPL1, ACAD9, SMG5, STBD1, PMF1, ACOT2, LRRC75B, PPFIBP2, GALT, MT-CO2, CUTALP, AP4S1, TMEM229B, TOP6BL, DENND1A, ZNF480, CCDC125, GRHL1, PIK3R3, PRR15L, EPHB3, YJU2B, ZNF410, GPD1L, DDX31,
RBM38, PADI2, MIR9-3HG, KLHL22, CCDC87, BCLAF3, PMF1-BGLAP, PRPS2, ARSD, ANO7, AKAP8L, ARRDC1, CHAD, EHMT1, RNF114, TIMM29, DDX27, ACSS1, AKAP8, ZFYVE21, CC2D1A, DCAF11, CSNK1D, ZNF615, ATP9A,
MDK, TEX56P, RYR3, APEX1, DNAJC30, PLEKHG4B, LOC728323, STRA13, TFAP2C, MAGIX, PCCB, PTGR2, PHF8, KMT5B, SYBU, DNAJC17, NR4A2, RAB11FIP4, AMZ2P1, CRACR2B, MACIR, PDRG1, CPSF7, NGDN, TIMM10B,
TRAPPC11, TIGD3, GGPS1, NECTIN4, SLC35A2, FBXO36, GSDMB, UAP1L1, CEP250, EGLN3, ZBTB41, DOCK6, USP21, TINCR, OCEL1, LAMTOR1, LOC100291105, RGL3, MRPL16, ATP6V1B1, RPLP0P2, UFSP1, HOMEZ, SETX, ING2,
NDUFS2, TBC1D13, MIR4641, CENPU, TMED2, ACOT1, SYNE4, SDCCAG8, DHRS4, IL17RE, STAG3L4, NDUFAF6, SLC25A44, GCSHP3, RHOT1, HERC2P2, NOL3, THAP12, RAB9A, HDAC11, LOC100129484, NMNAT1, TRPT1, TFB2M, KAT5,
YTHDF1, HERC2P9, GSDMA, TBL1X, PLEKHF2, EIF2B5, DHRS2, HS1BP3, COX19, SLC25A10, SCARB2, CFAP157, ECSIT, GNA13, FDX2, ARHGEF37, PPP1R37, C19orf53, ABL1, PRORP, TMEM205, ITPK1, SAYSD1, C14orf119, DCPH1,
TSTD1, TRAPPC6B, YY2, NHERF1, COPB2, ZNF19, SPAG5-AS1, DOP1A, SMIM14, ZNF552, PLXDC1, SURF1, LOC145837, ABCF3, JADE3, ITPKC, MCF2L, TTC39A, ZC3H14, KIAA1671, ZNRF2, FAM110A, TSPAN13, KLHDC9, CCT3,
RPRD2, CMBL, RHOB, KDM2A, GPR137, SCFD1, PRODH, CLN3, SYT7, ZNF777, ZHX2, CACFD1, KANSL2, GMPR2, CDC42BPG, PARP2, ZNF875, PRPF19, ELAPOR1, SLC19A2, SLC35A1, SWSAP1, HPX, WDR83, ADPRHL1,
DNAJA4, SNPH, ZNF350, SH3GLB2, LOC100506354, ANK3, SLC9A8, BRF1, ELMOD3, RUSC1, STK4-DT, RPS6KB2, SDHA, PRR5-ARHGAP8, EFNA4, UBAP1, RAD23B, CNOT12, NDUFB4, XBP1, NDUFB11, RPGRIP1, APTX, NUDT16L1, AKT1,
HADHB, ZNF136, AP1G1, RRAGB, TBK1, EAPP, ANGEL1, LOC148709, ALDH2, WDR83OS, VPS8, MRPL48, FN3KRP, ZNF625-ZNF20, CNIH2, GPR160, ZNF701, USF1, SLC35B1, FP6628, TMCC1, CCDC149, CORO1B, ZNF490, MYH7B,
MVB12B, TLE3, MTMR9LP, PPP1R26-AS1, TMEM123, EDARADD, SDHC, IVD, ZSCAN16, DUSP4, FOXO3, BCAT2, ZNF732, RAB27B, LOC100129034, POTEKP, ESPN, ZNF664, GID8, PRRC2B, MCCC2, CPT1A, BRD3, ZNF876P, USP54,
SH3YL1, GP6, FBXO33, FITM2, IRX5, HCCS, GPR68, ZCCHC2, POLA1, HADH, HEATR4, NR2F6, LOC100507291, MBIP, MED23, AP5M1, CPNE3, HARS2, SLC50A1, CYP1A1, OTUD5, MTRNR2L1, ZKSCAN1, KPTN, ZNF613,
ZBTB26, TRIM26, ADIRF, YWHAQ, EIF1AD, BLTP2, TPD52L1, SYNJ2BP, ERI2, MRRF, SSH3, NUP214, SNX31, PSMB5, MEGF9, ICA1, AUTS2, CASZ1, ROCK1P1, GARNL3, TSR2, TARS2, ATP2A3, ODF2, YAP1,
YIPF1, CRNKL1, ENPP1, MYNN, LANCL2, FAM174B, LINC01176, LOC283335, MTMR12, TKFC, BRD4, GRAMD2A, FOXP4, ATG4D, IRGQ, PPA2, FIRRM, ZC3H11A, CASP6, CCDC162P, HID1, EMC9, FBXO21, ATP6V0E2, LPCAT1,
ZNF28, CACNB3, ZBTB42, UPRT, DNM2, PTGR3, MCCC1, NME3, CCDC159, ABCC5, BAZ1A, STX3, ZNF763, POLA2, AP1B1, PRDX5, ADIRF-AS1, SRP54, SLC22A23, AIF1L, NUDT16, EFNA3, TIMM17B, TRPM4, MTMR4,
GPS1, MTFR1, HTATSF1P2, UBXN4, CFAP126, RABEP1, ZNF398, DENND1B, ZNF496, NPR3, ZNF217, ULK1, PIGN, TMEM134, DUS1L, GCNT7, PPP6C, RRP8, ZNRD2-DT, BPHL, MRI1, CACYBP, VDR, MFN1, DHRSX,
RABEP2, MKS1, IDH2, C9orf78, AOX2P, ATP5F1A, MTURN, LARGE1, C17orf107, MREG, TRAFD1, SUPT4H1, TRIM6-TRIM34, ADAM32, PPDPF, SPIN2A, NRL, CUEDC1, TRPS1, PKIB, RBM23, PCCA, ZNF791, ACBD5, OXSM,
ZNF137P, ARHGEF3, ZFP64, ZDHHC12, GOLGB1, SULT2B1, LDAF1, ZNF468, HK1, SYAP1, FRAT2, LDLRAD1, RPS6KA5, ZNF211, MALAT1, ORAI1, ZBED6, CBR3-AS1, NDUFV1, NIPSNAP1, TRAPPC6A, DCAF6, ZNF12, FSCN2, SEC22A,
GIPC1, HEATR5A, NDUFA10, LOC100507033, SMUG1, CISH, NMRAL1, MAP1LC3A, PDCD4, PIGC, ZNF713, CCDC97, ZNF251, TBX10, METTL13, RUNDC1, UBC, RAB7A, CDK5RAP2, COMMD7, TP53INP1, MRPS9, NADK2, TSSK6, ANAPC15,
LGALS8, SPTSSA, BBS1, FAM89B, GOSR1, WWC3, TMEM191A, MPP7, SMARCA4, TOR1A, BCAS3, TJP3, MMEL1, LYRM9, MAGED1, HGD, DBT, GOLPH3, SDSL, ATP7B, ATP2C2, KDM5B, PDXDC1, LCT, LMO4,
SGK3, GOLGA5, DUSP16, COG4, TOR2A, MMUT, CMA1, GLO1, FKBP3, USP20, ABAT, DTD2, FOXN3, ZNF20, RALA, TTLL11, CD24, RAD9A, BCAM, ESRRA, PITX1, CRIP2, APOBR, AKAP3, SLC25A45,
ZNF282, CEP57L1, TTC39C, TTLL1, TNK1, RC3H2, SOX15, CLPB, RNF146, SHROOM3, ASB8, GNMT, CDKN2AIP, ETFBKMT, BGLAP, DNAJB1, ATP6AP2, CCZ1, GPR146, WDR31, L2HGDH, TNPO2, MAPKAP1, ZNF250, MTRES1,
COQ6, LIG3, SGSM3, MORC2, AP1M2, ZNF346, PANK3, ZNF260, PLCD4, SLC39A6, RNF208, WDR20, HMGCL, POC1B, SLC2A8, SBK1, VWA5B2, VPS50, TAB3, PUDP, FGD5, MIR4761, RARRES1, SHROOM2, LONP2,
CIDEB, COMT, ZNF816, LOC100505666, NOP9, SLC25A36, VPS51, MIR3916, PIK3IP1, MACROD1, SAC3D1, LINC01128, LOC389906, TSLIG3C, ZNF442, NAA60, SCRN3, GIGYF2, DBR1, INPPL1, LRRC37BP1, PTMA, TSPAN9, TST, PRRT3,
SUSD6, KIFAP3, LUC7L3, FAM111B, ESRP2, HIBADH, ZNF436, MIR4680, UEVLD, ARRB1, ZDHHC11, DCAF5, PDZD2, LNX1, SBF2, DNAJC19, ZFYVE19, FKBP4, PPP1R10, REEP1, TSACC, PSMC1, RBAK, HUWE1, C8orf44-SGK3,
TESK2, PMS2CL, MIGA2, SYVN1, KRABD3, ZNF554, MTERF2, FADS2, TPPP, MYL6, CHD3, RITA1, LYPD3, FNBP1L, GATA2, NFX1, THAP8, ACSL3, ST3GAL1, PFKFB1, PCOTH, PPP1R13B, CERS6, GRIN1, FAM177A1,
PNPLA7, LOC100130093, NIPA2, ZNF610, FN3K, NFIA, ZNF888, LINC01530, RARA, LOC401052, FAM86EP, VPS37B, BLOC1S3, ZNF44, GALNT3, SGPL1, KDM7A-DT, RNF14, CENPL, CCAR1, FASN, CD99P1, DEPTOR, LOC100129148, PELI3,
ZNF30, LOC100128908, MTCH2, DNAJC13, SPATA7, SPINDOC, MORC2-AS1, HOOK2, UBOX5-AS1, TXNDC16, CERCAM, MIOS, PSEN1, FGD1, ARID4B, CDCA5, TET2, FAM86C2P, LOC100288842, EIF2B4, ST6GALNAC2, SOX13, HECTD1, LRTOMT, STRBP,
CCDC88C, ZNF862, CCNE2, ASPSCR1, ARIH1, TRAF3IP2, EFNA1, TTPAL, ZNF354A, DDX28, POLI, SANBR, MTRNR2L8, MIR1282, BTBD9

Low expression (551):
FBXO38, NUCB1, TOMM40L, SEC14L1P1, NR1I3, SMIM20, ERGIC3, IFT57, UBE2G2, IFT52, FOXN2, NHEJ1, FRG1BP, RAB5IF, MIAT, RBL1, CNOT10, AMPD2, RPRD1B, EIF2S2, DYNC1LI1, SLC25A3, SPG11, TGIF2-RAB5IF, MTG1,
TMCO1, FURIN, SDHAF3, OSBPL3, PDZD8, RFX3, RAB11FIP2, RFX2, UBA52, POU6F1, EBNA1BP2, LOC100134091, SNORA71A, SIPA1, RNF121, DHDH, CMTM6, CHIC1, CHMP4B, SLC16A1-AS1, ESD, COQ10A, DSN1, PPM1N, TRIM4,
TIGD4, EEF1AKMT2, RNF2, TNFSF9, ANP32E, HS2ST1, LOC100147773, LOC100128130, ST6GALNAC4, ETAA1, PDIA6, JAK2, CA11, SNUPN, SEC23IP, WDR11, LAMA2, EIF2D, L3MBTL1, TCEAL9, BCCIP, RALY, KCNC4, ATP6V1C2, MTHFD1L,
ACTA2, RPN2, KHDC1, EML3, SLC12A5, PI4K2A, DYRK3, PRORSD1P, H3-3B, HSP90B3P, C10orf88, GPR180, SGTB, RPL13P5, SLC7A5P1, ACSL4, SIGMAR1, PALS2, DHX35, CCNI2, DSTNP2, BICD1, SLC9A6, TTC14, PHTF1,
RTKN, SNORA60, IFI27L2, SLC60A1, UBE2E3, ALKBH3, AHCY, ZNF655, SNX22, ZSCAN5A, PPARA, AFG2A, DCTD, DPH2, CEP120, BORCS8, EIF3A, GAS6-AS1, TMEM231, HLA-H, HOXA3, SLC16A1, PPIB, IL18BP, TAF1A,
BLCAP, HAUS6, SLC39A14, HSP90B1, RASA1, LIX1L, PGF, TIAL1, SPATA6L, LOC100506257, LOC100506804, GOSR2, CCNH, SIK1, APOC1, HLA-A, EOGT, MEF2A, RALGAPB, NDUFB6, ARRDC3-AS1, HMGN4, GRIP2, HLA-G, RAB27A,
GALNT2, MIR3652, BATF3, CFAP36, PLK3, MROH8, PSTK, XPR1, CLNS1A, EFHC1, DNM1P35, PROS1, RPGRIP1L, C1QL4, SMG7-AS1, RPS23, ELAC1, CCDC82, ECHDC1, DNAJC25-GNG10, PXMP4, THEMIS2, TMEM9, KCNAB3, SNORA71C,
TNFRSF14, ANKH, EGLN1, EIF3IP1, PLEKHG2, LPCAT4, LTBP4, ROBO3, SPRN, GLRX3, BUB3, IER5, SNHG11, ARPC5, NUSAP1, CDH4, CYTOR, PIGB, ST3GAL2, RPS21, VWA7, ASPHD1, XRCC4, CCDC88A, MOSMO,
MTMR2, SNORD6, AGPS, MMGT1, ODC1, ENKUR, CD4, PARP3, DLEU2L, SNORA1, ERAP1, KCNIP2-AS1, CCDC39, SNHG17, CCP110, RDH5, SMNDC1, SLC7A11-AS1, LOC143188, TLDC2, ANK2, MARVELD1, SLC7A11, MANF, PLAG1,
NPR2, LAPTM5, FZR1, LOC100507634, ELK4, UBASH3B, SSR2, KXD1, TIPE1, FKBP5, SPAG8, HHEX, CYP27B1, INTS6L, ERCC6L2-AS1, ETS1, EHBP1, STXBP2, CSNK1G3, PDE8A, RAPGEF6, DNAI4, TMEM225B, WARS1, SH2B3,
BNIP2, PLEKHM3, B4GALNT1, AGPAT4, CZIB, DYNLT3, VTI1A, DYNLT2, TSPAN3, ALG13, SNORA40, ITGA1, RECK, YBEY, HBEGF, MCFD2, SAMD8, MCM3AP, GRIN2D, CTPS1, INPP5F, CA14, GTF2A2, ELF4, EHBP1L1,
VCF1, WDPCP, C9orf40, SAMHD1, CHID1, SLC26A10P, MSN, TRAF3, TPST2, MANBAL, FER, ZHX3, ZNF511, CBR1, XPNPEP1, SF3B5, PRKAR2A, SLC41A1, ASIP, PLEKHG4, PLEKHA4, IGF2BP3, ARHGEF2, MGAT2, PABIR3,
CETN3, IFT56, TOR1AIP1, HPRT1, PSIP1, CEP43, PIWIL4, TGS1, GRK5, SNORA71B, TLR1, TARBP1, PPWD1, DPYSL2, HCG27, MIER1, DYNC2H1, STK10, SLA2, UBE2L6, TMEM167A, SERPINE1, RTCA, TMX4, CNN2,
FAS, BRD10, CCDC106, PUM3, MICALL1, C1GALT1C1, AMN, SLC25A43, LOC100130691, RASAL2-AS1, CEP290, BOLA2B, DPY19L2P2, JAM3, TSR1, CD274, HSPA13, DLGAP1-AS2, KIF14, WDR35, RRP1B, PAX8, TBC1D1, IRAK2, AP1M1,
GPR135, PSMD4, ATE1, MAST3, LOC100132215, KIAA1614, LOC100507346, PGAP1, LOC100133286, BAG2, CACUL1, PEAR1, RUVBL2, NAB1, SEC14L1, FXYD5, FRYL, EXOC1, PFN4, SMC3, CEP131, B4GALT2, TRUB1, TNFRSF10D, SIK3,
WASH7P, E2F7, DNAH17, PSMD13, HFE, SF3B4, MINPP1, TMCC2, XTBD1, TMEM35B, DIPK1A, TMEM39B, ATP2B1-AS1, ICAM5, MVB12A, TOPORS, SPOCK2, SACS, HOXA5, TTLL9, HABP4, SLC18A2, CIB2, CAAP1, TMPRSS5,
SLX9, WDR4, CLDND1, LOC653160, PTCH1, MPZ, PTDSS2, MIR4435-2HG, LRP4-AS1, CEP162, ELL, CHD1, SPCS3, AKAP19, FHL3, MRPL42P5, UTP14A, SNHG6, IGF2BP2, TP53BP2, VAT1, VMA21, C22orf23, VWA5A, PEAK1,
CYSTM1, CUL4B, EXOG, PARP4, LOC730098, RNY5, OSER1, STT3A, MIR641, SLC6A6, TRIP10, EMILIN2, ELK3, LINC01023, WDR54, LOC648987, ANKAR, DGKE, POLR3G, FNDC3A, IMPA1, PRR7-AS1, SNORD18B, SLC39A4, NHLRC2,
TMED7, PNPLA6, HLA-DOB, FKBP10, POLR2F, RCCD1, CARD6, ADCY3, PROCR, MAP7D3, LAG3, SSH1, PLEKHO2, CORO1C, NDUFAF8, PALM2AKAP2, GLT8D1, CENPK, LIPE, SRSF6, TMOD4, BORCS8-MEF2B, NXPE3, MTCL3, GNB5,
ACP4, RRP1, ITGB1BP2, SCN1B, ATP13A2, HMGA1, MEGF8, SNORD45A, CD14, KCNIP2, ITPRID2, GLYCTK, LYL1, BCORL1, CCNYL1, TNPO1, IL23A, PDE4A, LGALS1, RDX, HACL1, ACTR5, SNORA18, NLRP1, RIC1,
CTNNBL1, PARP10, RND2, SLC12A4, SNORA69, SLC45A3, PGPEP1, SLC7A1, DEPDC1B, ORMDL1, RNF145, WDR36, ADORA2B, ABRAXAS2, HSD17B11, RAB23, INPP1, MYDGF, LCAT, DIMT1, IDS, SEC61B, ABI2, MYH16, TNFRSF1B,
ABL2, QSOX2, HYI, ORAI2, CHST5, MAML2, RNF170, GSTP1, SSC5D, ANKRD39, DNAJC25, GNB3, ARPC1B, CBL, EMP3, SLC38A10, PHF7, LINC01465, PSMD6-AS2, MTX3, SUPT3H, TUBGCP2, PGS1, CAPRIN2, ERP44,
CNP
